Immune_Kulaeva_03_85genes
Homo sapiens, GeneSigDB

Table 5. Genes differentially regulated in after immortalization and demethylation following treatment of immortal LFS fibroblasts with 5AZA-dC. This results in arrest of growth of the  Li–Fraumeni syndrome fibroblasts and development of a senescent phenotype through methylation-dependent gene silencing.  Li–Fraumeni syndrome (LFS) is a familial cancer syndrome that is characterized by multiple primary tumors including soft-tissue sarcomas  osteosarcomas  breast carcinomas  brain tumors  leukemias  adrenalcortical carcinomas  to a lesser extent melanoma and carcinomas of the lung  pancreas  and prostate.   Common set of genes downregulated with a fold change >2 in the immortal cells relative to nonimmortal cells and upregulated genes in the immortal MDAH041 cells treated with 5AZA-dC vs untreated. Negative numbers indicate fold change of downregulated gene expression and positive numbers indicate fold change of upregulated gene expression. Data shown were obtained from Affymetrix HU95Av2 microarrays. Gene selection method: indicates the selection method that identified the particular change in gene expression; N (N-fold change  N=2); ANOVA (99.99% confidence). Gene downregulation after immortalization indicated in column IMMORT and by demethylation indicated in column 5AZA; *The fold changes for genes with multiple probe set ID's were averaged

Tissue: In Vitro
Study organism: Human
Platform: affy_HG-U95Av2
Source paper: PMID 12821946, Table51

Genes (81):
MMP1, BDKRB2, CXCL2, AKAP12, OPTN, DKK1, AIM2, IFI30, UBE2L6, LRIG1, HDAC9, SECTM1, CXCL3, SLC16A4, H2AC20, DDR1, OAS1, IL32, IFI27, STAMBP, TRIM14, TGM2, CLU, LY6E, AEBP1,
MDK, BMP2, H2AC19, CFH, AL928654.7, IFIT3, HLA-C, IGFBP6, ICAM1, ISG15, DUSP6, IFI44, STAT1, PLAAT4, RSAD2, TNFAIP6, F3, OASL, BIRC3, TNFSF10, RRAD, FBLN2, MX2, CXCL1, CXCL8,
NMB, VAMP5, CA12, TDRD7, ALDH1A3, TES, IRF7, TMEM184B, OAS2, PLAU, TSPYL5, ABCC3, HLA-F, IFI44L, CFHR1, SULF1, BST2, MXRA5, IFITM1, ISG20, TFPI2, MX1, CYP1B1, TM4SF1, IFI6,
MIF, HTATIP2, DUSP5, LITAF, IGFBP4, TNFAIP2
